# alternative mRNA splicing, via spliceosome

Organism: Mus musculus
Source: Gene Ontology annotations
Aspect: biological process
Evidence codes: IBA biological aspect of ancestor; IDA direct assay; IEA electronic annotation; IGI genetic interaction; IMP mutant phenotype; ISO sequence orthology; ISS sequence or structural similarity; NAS non-traceable author statement

The process of generating multiple mRNA molecules from a given set of exons by differential use of exons from the primary transcript(s) to form multiple mature mRNAs that vary in their exon composition.

Genes annotated directly (26):
- Hnrnpa1 (heterogeneous nuclear ribonucleoprotein A1): acts upstream of or within, IDA PMID:15798186
- Bclaf3 (Bclaf1 and Thrap3 family member 3): involved in, IMP (occurs in embryonic stem cell) PMID:37751355
- Rsrc1 (arginine/serine-rich coiled-coil 1): acts upstream of or within, IDA PMID:15798186 | involved in, IEA; IBA
- Mbnl1 (muscleblind like splicing regulator 1): acts upstream of or within, IMP (occurs in heart) PMID:19075228; IMP PMID:19720736; ISO
- Srsf6 (serine and arginine-rich splicing factor 6): involved in, ISS; IEA; ISO
- Pqbp1 (polyglutamine binding protein 1): involved in, IMP PMID:23512658; IBA; IEA; ISO
- Sfpq (splicing factor proline/glutamine rich (polypyrimidine tract binding protein associated)): involved in, IBA; IEA; ISO
- Ncbp1 (nuclear cap binding protein subunit 1): involved in, NAS PMID:21536667
- Ncbp2 (nuclear cap binding protein subunit 2): involved in, NAS PMID:21536667
- Esrp1 (epithelial splicing regulatory protein 1): acts upstream of or within, IGI with Esrp2 (has input Arhgef11) PMID:26371508; IGI with Esrp2 (has input Fgfr1) PMID:26371508; IGI with Esrp2 (has input Fgfr2) PMID:26371508; IGI with Esrp2 (has input Fgfr3) PMID:26371508 | involved in, IEA
- Dhx9 (DExH-box helicase 9): involved in, ISS; ISO
- Strap (serine/threonine kinase receptor associated protein): involved in, IMP (part of cell differentiation; part of anatomical structure development; occurs in neuron; has input Nnat; has input Mark3) PMID:33230114; ISO (part of cell differentiation; part of anatomical structure development; occurs in neuron; has input Nnat; has input Mark3) PMID:33230114
- Hnrnpm (heterogeneous nuclear ribonucleoprotein M): involved in, ISO
- Ddx43 (DEAD box helicase 43): involved in, IEA
- Ddx5 (DEAD box helicase 5): involved in, IMP PMID:24910439; ISS; IBA; IEA; 1 more
- Cdk13 (cyclin dependent kinase 13): involved in, IDA PMID:17261272
- Scnm1 (sodium channel modifier 1): involved in, IMP PMID:17656373
- Srsf1 (serine and arginine-rich splicing factor 1): involved in, ISO; IEA
- Rbfox2 (RNA binding protein, fox-1 homolog (C. elegans) 2): acts upstream of or within, IDA (has input Scn5a; has input Kcnd3) PMID:32109384; IMP (occurs in heart; has input Scn5a; has input Kcnd3) PMID:32109384
- Slu7 (SLU7 splicing factor homolog (S. cerevisiae)): involved in, ISS; IEA; ISO
- Rbm17 (RNA binding motif protein 17): involved in, ISS; IBA; IEA; ISO
- Sfswap (splicing factor SWAP): acts upstream of or within, IDA PMID:8940107 | involved in, IBA
- Rnu11 (U11 small nuclear RNA): acts upstream of or within, IMP PMID:33660780
- Bcas2 (BCAS2 pre-mRNA processing factor): acts upstream of or within, IMP PMID:34972250
- Ddx17 (DEAD box helicase 17): involved in, IMP PMID:24910439; ISS; IBA; IEA; 1 more
- Esrp2 (epithelial splicing regulatory protein 2): acts upstream of or within, IGI with Esrp1 (has input Enah) PMID:26371508; IGI with Esrp1 (has input Arhgef11) PMID:26371508; IGI with Esrp1 (has input Fgfr1) PMID:26371508; IGI with Esrp1 (has input Fgfr2) PMID:26371508; 1 more | involved in, IEA

Genes annotated directly: involved in, IBA (5):
- Puf60 (poly-U binding splicing factor 60)
- Clasrp (CLK4-associating serine/arginine rich protein)
- Hnrnpul2 (heterogeneous nuclear ribonucleoprotein U-like 2)
- Hnrnpul1 (heterogeneous nuclear ribonucleoprotein U-like 1)
- Hnrnpu (heterogeneous nuclear ribonucleoprotein U)

Complexes and other annotated entities (1):
- Nuclear cap-binding complex: involved in, NAS PMID:21536667

Identifier: GO:0000380
Synonyms: alternative nuclear mRNA splicing, via spliceosome
Parent terms: is a mRNA splicing, via spliceosome
